autosomal dominant nonsyndromic deafness 75
Homo sapiens, Alliance of Genome Resources disease annotations

An autosomal dominant nonsyndromic deafness that has material basis in heterozygous mutation in the TRRAP gene on chromosome 7q22.1.

Identifier: DOID:0112166
Synonyms: autosomal dominant deafness 75; DFNA75; HEARING LOSS, AUTOSOMAL DOMINANT 75
Parent terms: is a autosomal dominant nonsyndromic deafness
Evidence codes: IAGP association of genotype and phenotype

Associated genes (1):
- TRRAP (transformation/transcription domain associated protein): implicated, IAGP
